Cell line expression cluster 4: Non-specific - Transcription
Homo sapiens, Human Protein Atlas

Genes (500):
A3GALT2, ACTN4, AKT1S1, AKT2, ALDH16A1, ALKBH6, AP2A1, AP2S1, ARHGAP35, ARHGEF33, ASB12, B9D2, BCAT2, BCKDHA, BCL2L12, BICRA, BLOC1S3, BTG3, C19orf12, C19orf18, C19orf47, CALM3, CAPNS1, CBY3, CCDC61,
CCDC9, CCDC97, CEP89, CHFR, CHMP2A, CIC, CILP2, CLASRP, CLPTM1, CNKSR2, CNOT3, COQ8B, COX6B1, CTU1, CXADR, DEDD2, DHX34, DMAC2, DMRTC2, DMWD, DPY19L3, ECH1, EGLN2, EID2, EID2B,
EIF3K, ENSG00000206549, ENSG00000266953, ENSG00000267179, ENSG00000268163, ENSG00000268750, ENSG00000268870, ENSG00000269026, ENSG00000269533, ENSG00000269547, ENSG00000283201, ENSG00000285085, ENSG00000285733, ENSG00000285953, ENSG00000286098, EPN1, ERF, ERVK3-1, ETV2, EXD1, EXOSC5, FAAP24, FBL, FBXO17, FBXO27,
FBXO46, FIZ1, FKRP, FOXE3, FUZ, GARRE1, GBX1, GEMIN7, GPAT2, GPATCH1, GPI, GRAMD1A, GRWD1, GSK3A, GYS1, H2BC1, HAUS5, HNRNPUL1, HSPBP1, IFNA8, IFNL4, IHO1, INAFM1, IRF2BP1, IRF3,
IRGQ, ISOC2, JOSD2, KCNS1, KDM4D, KDM4E, KIF17, KLHL34, KLHL35, KMT2B, KMT5C, KRTAP5-11, LHX6, LIG1, LIN37, LRFN1, LRFN3, LSM14A, LYPD5, MAP1LC3C, MAP3K10, MARK4, MED25, MED29, MEGF8,
MEIOB, MEIOC, MESP2, MLNR, MOS, MPC1L, MRPL45, MRPS12, MYPOP, MZF1, NAPA, NAT14, NDUFA3, NFKBIB, NHLRC1, NOSIP, NR1H2, NUDT19, NUMBL, NUP62, OPA3, PAF1, PAFAH1B3, PAK4, PCDHA7,
PCDHGA2, PCDHGA8, PDCD2L, PDCD5, PEPD, PFN4, PIH1D1, PLEKHG2, PLK5, PNKP, POLD1, POLR1G, POLR2I, POP4, PPP1R12C, PPP1R37, PPP2R1A, PPP5C, PRMT1, PROSER3, PRPF31, PRR12, PRSS50, PSENEN, PSG6,
PSMC4, PSMD8, PTOV1, RANBP17, RBM42, RDH13, RNF212, RNF32, RUVBL2, SAE1, SAMD4B, SARS2, SCAF1, SCGB2B2, SDHAF1, SERTAD1, SERTAD3, SHCBP1L, SIPA1L3, SIRT2, SLC27A5, SMG9, SMIM17, SNRPD2, SNTA1,
SPATA32, SPHK2, STAG3, STRN4, SUMO3, SUN3, SUPT5H, SYMPK, TAF7L, TBC1D17, TBCB, TDRD10, TFPT, THAP8, TIGD7, TIMM50, TMEM147, TMEM160, TOMM40, TRAPPC2B, TRIM28, TSEN34, TSLIG3C, U2AF1L4, U2AF2,
UBA2, UBE2M, UBE2S, UQCRFS1, URI1, USF2, VASP, VN1R1, WDR62, WDR87, WDR88, XKR9, XRCC1, YIF1B, ZC3H4, ZCWPW1, ZFP14, ZFP2, ZFP28, ZFP30, ZFP82, ZFR2, ZIK1, ZNF10, ZNF100,
ZNF112, ZNF117, ZNF132, ZNF134, ZNF135, ZNF136, ZNF14, ZNF140, ZNF141, ZNF146, ZNF155, ZNF160, ZNF17, ZNF177, ZNF180, ZNF181, ZNF20, ZNF208, ZNF211, ZNF221, ZNF222, ZNF223, ZNF224, ZNF225, ZNF226,
ZNF227, ZNF229, ZNF230, ZNF233, ZNF234, ZNF235, ZNF239, ZNF253, ZNF254, ZNF256, ZNF257, ZNF260, ZNF264, ZNF266, ZNF268, ZNF273, ZNF274, ZNF28, ZNF283, ZNF284, ZNF285, ZNF30, ZNF300, ZNF302, ZNF304,
ZNF320, ZNF324, ZNF324B, ZNF329, ZNF331, ZNF345, ZNF347, ZNF354A, ZNF354C, ZNF382, ZNF383, ZNF404, ZNF415, ZNF416, ZNF417, ZNF418, ZNF419, ZNF420, ZNF426, ZNF429, ZNF43, ZNF430, ZNF431, ZNF432, ZNF433,
ZNF439, ZNF44, ZNF440, ZNF441, ZNF442, ZNF443, ZNF444, ZNF446, ZNF45, ZNF454, ZNF461, ZNF468, ZNF470, ZNF471, ZNF473, ZNF479, ZNF480, ZNF486, ZNF491, ZNF492, ZNF493, ZNF497, ZNF501, ZNF502, ZNF506,
ZNF507, ZNF514, ZNF518B, ZNF519, ZNF524, ZNF525, ZNF526, ZNF527, ZNF528, ZNF529, ZNF530, ZNF534, ZNF540, ZNF541, ZNF543, ZNF544, ZNF546, ZNF547, ZNF548, ZNF549, ZNF550, ZNF551, ZNF555, ZNF558, ZNF559,
ZNF559-ZNF177, ZNF560, ZNF563, ZNF564, ZNF565, ZNF566, ZNF567, ZNF568, ZNF569, ZNF57, ZNF570, ZNF571, ZNF573, ZNF574, ZNF576, ZNF578, ZNF580, ZNF582, ZNF583, ZNF584, ZNF585A, ZNF585B, ZNF586, ZNF587, ZNF587B,
ZNF599, ZNF600, ZNF605, ZNF606, ZNF607, ZNF610, ZNF614, ZNF616, ZNF625, ZNF626, ZNF628, ZNF66, ZNF665, ZNF667, ZNF670, ZNF671, ZNF675, ZNF676, ZNF677, ZNF680, ZNF681, ZNF682, ZNF69, ZNF695, ZNF699,
ZNF700, ZNF701, ZNF708, ZNF709, ZNF71, ZNF714, ZNF716, ZNF718, ZNF723, ZNF724, ZNF726, ZNF727, ZNF728, ZNF729, ZNF730, ZNF732, ZNF736, ZNF737, ZNF738, ZNF749, ZNF75A, ZNF761, ZNF763, ZNF765, ZNF766,
ZNF772, ZNF773, ZNF776, ZNF780A, ZNF780B, ZNF784, ZNF787, ZNF790, ZNF793, ZNF799, ZNF8, ZNF805, ZNF808, ZNF813, ZNF814, ZNF816, ZNF816-ZNF321P, ZNF823, ZNF829, ZNF83, ZNF835, ZNF836, ZNF837, ZNF84, ZNF841,
ZNF844, ZNF845, ZNF846, ZNF85, ZNF850, ZNF865, ZNF875, ZNF878, ZNF879, ZNF880, ZNF883, ZNF888, ZNF892, ZNF90, ZNF91, ZNF93, ZNF98, ZNF99, ZSCAN1, ZSCAN18, ZSCAN22, ZSCAN23, ZSCAN5A, ZSWIM9, ZYG11A
